# membranoproliferative glomerulonephritis

Organism: Homo sapiens
Source: Alliance of Genome Resources disease annotations
Evidence codes: IAGP association of genotype and phenotype; IDA direct assay; IEA electronic annotation

Chronic glomerulonephritis characterized histologically by proliferation of MESANGIAL CELLS, increase in the MESANGIAL EXTRACELLULAR MATRIX, and a thickening of the glomerular capillary walls. This may appear as a primary disorder or secondary to other diseases including infections and autoimmune disease SYSTEMIC LUPUS ERYTHEMATOSUS. Various subtypes are classified by their abnormal ultrastructures and immune deposits. Hypocomplementemia is a characteristic feature of all types of MPGN.

Associated genes (22):
- CCL2 (C-C motif chemokine ligand 2): implicated via orthology, IEA based on Ccl2 (Rno)
- CCR6 (C-C motif chemokine receptor 6): marker via orthology, IEA based on Ccr6 (Rno)
- IL1B (interleukin 1 beta): implicated via orthology, IEA based on Il1b (Rno)
- EP300 (EP300 lysine acetyltransferase): implicated via orthology, IEA based on Ep300 (Rno)
- SPARC (secreted protein acidic and cysteine rich): marker via orthology, IEA based on Sparc (Rno)
- F5 (coagulation factor V): implicated via orthology, IEA based on F5 (Rno)
- CDKN1B (cyclin dependent kinase inhibitor 1B): marker via orthology, IEA based on Cdkn1b (Rno)
- TGFBR2 (transforming growth factor beta receptor 2): implicated via orthology, IEA based on Tgfbr2 (Rno)
- PRF1 (perforin 1): marker via orthology, IEA based on Prf1 (Rno)
- ANGPT2 (angiopoietin 2): marker via orthology, IEA based on Angpt2 (Rno)
- C3 (complement C3): implicated via orthology, IEA based on C3 (Mmu)
- PFN1 (profilin 1): implicated via orthology, IEA based on Pfn1 (Rno)
- CFH (complement factor H): implicated, IAGP PMID:17517971 | implicated via orthology, IEA based on Cfh (Mmu)
- TSLP (thymic stromal lymphopoietin): implicated via orthology, IEA based on Tslp (Mmu)
- CFB (complement factor B): implicated, IDA PMID:2329415
- CFHR5 (complement factor H related 5): implicated, IAGP
- MYOC (myocilin): marker via orthology, IEA based on Myoc (Rno)
- CCN2 (cellular communication network factor 2): marker via orthology, IEA based on Ccn2 (Rno)
- FN1 (fibronectin 1): marker via orthology, IEA based on Fn1 (Rno) | implicated, IAGP
- EDN1 (endothelin 1): implicated via orthology, IEA based on Edn1 (Rno)
- CXCR1 (C-X-C motif chemokine receptor 1): marker via orthology, IEA based on Cxcr1 (Rno)
- CDK2 (cyclin dependent kinase 2): implicated via orthology, IEA based on Cdk2 (Rno)

Further genes annotated to more specific terms (2):
- DGKE (diacylglycerol kinase epsilon)
- SOX18 (SRY-box transcription factor 18)

Identifier: DOID:2920
Synonyms: chronic glomerulonephritis, lobular; Dense Deposit Disease; Hypocomplementemic Glomerulonephritis; lobular glomerulonephritis; Membranoproliferative Glomerulonephritis, Type I; Mesangiocapillary Glomerulonephritis
Parent terms: is a immune system disease; is a Chronic Mesangial Proliferative Glomerulonephritis
Child terms with annotated genes: nephrotic syndrome type 7 (1); hypotrichosis-lymphedema-telangiectasia-renal defect syndrome (1)
